TUBGCP5 (Homo sapiens): relations recorded in curated interaction databases

TUBGCP5 interacts with ALDH18A1 (IntAct/BioGRID) [PMID 26496610]; ASPM (IntAct/BioGRID) [PMID 28436967, 28514442, 33961781]; ATG4C (BioGRID) [PMID 33961781]; BTRC (IntAct/BioGRID) [PMID 28514442, 33961781]; CCDC6 (BioGRID) [PMID 33961781]; CCP110 (IntAct) [PMID 35709258]; CD2BP2 (BioGRID) [PMID 28561026]; CDK5RAP2 (BioGRID) [PMID 21135143]; CLEC16A (BioGRID) [PMID 36538041]; CLIC6 (IntAct) [PMID 35914814]; CLU (IntAct/BioGRID) [PMID 26496610]; CRYAA (BioGRID) [PMID 24453475]; DAPK2 (IntAct/BioGRID) [PMID 26496610]; DNAJC6 (IntAct/BioGRID) [PMID 26496610]; DUSP16 (BioGRID) [PMID 33961781]; EIF1B (HPRD) [PMID 11694571]; ERF (BioGRID) [PMID 33961781]; FAM174A (BioGRID) [PMID 33961781]; FBXW11 (BioGRID) [PMID 33961781]; GPR182 (BioGRID) [PMID 33961781]; HEMK1 (IntAct/BioGRID) [PMID 32296183]; LGALS3BP (IntAct/BioGRID) [PMID 28514442, 33961781]; MAGEE1 (BioGRID) [PMID 33961781]; MAPT (IntAct) [PMID 26269332]; MZT1 (IntAct/BioGRID) [PMID 20360068, 26496610, 28514442, 33961781].
TUBGCP5 interacts with MZT2A (IntAct/BioGRID) [PMID 26496610, 28514442, 33961781]; MZT2B (IntAct/BioGRID) [PMID 20360068, 26186194, 26496610, 28514442, 33961781]; NEDD1 (IntAct/BioGRID) [PMID 26496610, 28514442, 33961781]; NEK4 (IntAct/BioGRID) [PMID 25798074]; NME7 (IntAct/BioGRID) [PMID 26496610, 28514442, 33961781]; NTRK1 (BioGRID) [PMID 25921289]; PLEKHA4 (BioGRID) [PMID 31091453]; PLEKHG1 (IntAct/BioGRID) [PMID 26496610]; PRICKLE3 (BioGRID) [PMID 33961781]; PTH2R (BioGRID) [PMID 33961781]; RBCK1 (HPRD) [PMID 11694571]; REPIN1 (BioGRID) [PMID 33961781]; RICTOR (IntAct/BioGRID) [PMID 28514442, 33961781]; SCAF11 (IntAct/BioGRID) [PMID 26496610]; SYNC (BioGRID) [PMID 33961781]; TMEM186 (IntAct/BioGRID) [PMID 28514442, 33961781]; TRIM66 (BioGRID) [PMID 31753913]; TUBG1 (IntAct/BioGRID/HPRD) [PMID 11694571, 20360068, 21135143, 26496610, 27015882, 28514442 and 2 more]; TUBG2 (IntAct/BioGRID) [PMID 27015882, 28514442, 33961781]; TUBGCP2 (IntAct/BioGRID/HPRD) [PMID 11694571, 23443559, 26496610, 28514442, 33961781]; TUBGCP3 (IntAct/BioGRID) [PMID 20360068, 21135143, 23443559, 26496610, 28514442, 33961781]; TUBGCP4 (IntAct/BioGRID) [PMID 26496610, 28514442, 33961781]; TUBGCP6 (IntAct/BioGRID/HPRD) [PMID 11694571, 26496610, 28514442, 33961781]; TXNDC12 (IntAct/BioGRID) [PMID 28514442, 33961781]; UBA1 (BioGRID) [PMID 35271311].
TUBGCP5 interacts with UBC (BioGRID) [PMID 16196087]; UPK2 (BioGRID) [PMID 33961781]; VIRMA (BioGRID) [PMID 29507755].
TUBGCP5 is in a complex with TUBG1 (CORUM) [PMID 11694571]; TUBGCP2 (CORUM) [PMID 11694571]; TUBGCP3 (CORUM) [PMID 11694571]; TUBGCP4 (CORUM) [PMID 11694571]; TUBGCP6 (CORUM) [PMID 11694571].